microRNA set: HNRNPA1L2
Species: Homo sapiens
Database: miEAA, miRTarBase mature

microRNAs (81):
hsa-miR-1-3p, hsa-miR-1267, hsa-miR-129-5p, hsa-miR-1291, hsa-miR-149-5p, hsa-miR-15a-5p, hsa-miR-15b-5p, hsa-miR-16-5p, hsa-miR-1910-5p, hsa-miR-195-5p, hsa-miR-1976, hsa-miR-2113, hsa-miR-218-5p, hsa-miR-3064-5p, hsa-miR-30a-5p, hsa-miR-3137, hsa-miR-3169, hsa-miR-3173-5p, hsa-miR-3183, hsa-miR-3191-5p, hsa-miR-326, hsa-miR-330-5p, hsa-miR-339-5p, hsa-miR-3613-5p, hsa-miR-367-5p,
hsa-miR-3674, hsa-miR-370-3p, hsa-miR-424-5p, hsa-miR-4279, hsa-miR-4444, hsa-miR-4524a-5p, hsa-miR-4524b-5p, hsa-miR-4641, hsa-miR-4643, hsa-miR-466, hsa-miR-4682, hsa-miR-4715-3p, hsa-miR-4719, hsa-miR-4722-3p, hsa-miR-4723-3p, hsa-miR-4747-3p, hsa-miR-4762-5p, hsa-miR-4778-3p, hsa-miR-4789-3p, hsa-miR-4794, hsa-miR-490-3p, hsa-miR-496, hsa-miR-497-5p, hsa-miR-5008-3p, hsa-miR-503-5p,
hsa-miR-513b-5p, hsa-miR-518c-5p, hsa-miR-636, hsa-miR-646, hsa-miR-647, hsa-miR-649, hsa-miR-6504-5p, hsa-miR-664a-5p, hsa-miR-668-3p, hsa-miR-670-5p, hsa-miR-6727-3p, hsa-miR-6737-3p, hsa-miR-6752-3p, hsa-miR-6764-3p, hsa-miR-6769b-3p, hsa-miR-6773-3p, hsa-miR-6775-3p, hsa-miR-6799-3p, hsa-miR-6822-3p, hsa-miR-6824-3p, hsa-miR-6838-5p, hsa-miR-6842-3p, hsa-miR-6844, hsa-miR-6845-3p, hsa-miR-6893-3p,
hsa-miR-7111-3p, hsa-miR-7157-3p, hsa-miR-760, hsa-miR-8057, hsa-miR-8077, hsa-miR-942-5p
